Organism: Homo sapiens
Source: DisGeNET, all sources
Class: Disease or Syndrome

Score below 0.1, mostly text-mined (6):
CD80, MIF, NPHS1, NPHS2, CABIN1, COQ2

Disease: Nephrotic syndrome in children
UMLS: C3825926
